Organism: Mus musculus
Source: Enrichr library MGI Mammalian Phenotype Level 4 2024
Set type: genes associated with a phenotype
Resource: http://www.informatics.jax.org/

Genes (10):
- Dido1 (death inducer-obliterator 1)
- Wdr4 (WD repeat domain 4)
- Ubr2 (ubiquitin protein ligase E3 component n-recognin 2)
- Lemd2 (LEM domain containing 2)
- Tgs1 (trimethylguanosine synthase 1)
- Zc3h4 (zinc finger CCCH-type containing 4)
- Pold3 (polymerase (DNA-directed), delta 3, accessory subunit)
- Eef2 (eukaryotic translation elongation factor 2)
- Ddx11 (DEAD/H box helicase 11)
- Vcl (vinculin)

Set: Abnormal Embryonic Tissue Physiology MP:0008932
